Gene list: Anterior hypothalamic nucleus, posterior part
Species: Mus musculus
Database: Enrichr library Allen Brain Atlas
Set type: genes expressed above or below the brain average in a brain structure
Resource: http://www.brain-map.org/

Up-regulated or higher (301):
Entpd1, Rd3, Sufu, Lrrc15, Gja1, Pgam1, Ddx39a, Adgrg1, Hc, Tbc1d10c, Wrnip1, Yod1, Agbl2, Ece2, Esr1, Synpo2l, Exoc3l2, Fbxo10, Hoxb8, Hyou1, Ccl24, Efcab9, Gpr17, Nemp2, Pmch,
Ascl2, Baiap3, Fezf1, Pcsk1n, Pik3ip1, Grtp1, Trim45, Spcs2, Otp, Gabrg1, Atp13a4, Ndrg2, Tfcp2, Psme1, Senp7, Prpsap2, Ppp1r14c, Itih3, Fkbp6, Ipo9, Tmx4, Avp, Krt8, Dicer1, Pcyox1,
Pcsk1, Bcam, ZNF519, Rev3l, Hspa13, Foxj1, Tmem145, Lancl1, Ttll8, Sdf4, Trhr, Ppm1n, Zmym5, Dapl1, Gjd4, Slc37a1, Ets2, Aldoc, Mesd, C17ORF80, Vat1l, Mov10, Ifne, C7ORF43, Abhd8,
Galns, Igsf8, Grap, Magel2, Lancl3, Mdh2, Cnn2, Nenf, Trabd, N4bp1, Erp29, Rrm1, Arl10, Fhl1, Oprd1, Ormdl1, S100pbp, Clec1b, Ezh1, Asb4, Nipal4, Epcam, Eef2kmt, C5ORF42, Cdhr2,
Lin28b, Nnat, Anapc4, Tead2, ZNF267, Col22a1, Eid2b, Tacr3, Ulk3, Rs1, Ssh3, Ctxn2, Amhr2, Arhgap27, Dync2h1, Bank1, Gad2, Aldh4a1, Grik3, Abat, Tmem106c, LOC728392, Rpl3l, Cd99l2, Zmym3,
Etfa, Pak3, Mpv17l2, Amy2b, Amigo2, Sod3, Dync1li1, Myd88, Stard3nl, Get1, Mtx2, Oxt, Stag3, Cul7, Gria4, Spint2, Gnb3, C1ORF68, Usp29, Tril, Zdbf2, Sptlc3, Casp3, Trh, Tmx1,
Esyt3, Ankrd2, Tbc1d8b, Ccdc82, Got1l1, Rcn1, Adra2a, Mapk15, Rabif, Ly96, Sema4f, Cybb, Camsap1, Gnl3l, Peg10, Ankrd34a, C17ORF89, Atoh1, Tm4sf20, Pgrmc1, Gps1, Spag7, Psmg1, Ndn, Pdgfra,
Tex22, Ucn3, Fscn2, Il27ra, Itga10, Gpr149, Fam53c, Ngb, Rad51, Blcap, Polr1d, Frat1, Gpld1, Arvcf, Zfr, Hoxa3, Igfbpl1, Calcr, Napepld, Bag2, Tra2b, Pitpnm1, Kifap3, Tmem190, Scg5,
Spint1, Acadsb, Mak, Usp27x, AW554918, Erg, Tmem9, Pkd1l1, Rtl5, Gtf2h2, Mrgpre, Rpl31, Ddx55, Bysl, Ecel1, Trip6, Gpr50, Dnai3, Parp8, KIAA1024L, Gpx3, Canx, Gpc5, Hdac7, Isl1,
Wsb1, Th, Galr1, Ptch1, C20ORF194, Nlrc4, Ehhadh, Odad4, Chrm5, Rxfp3, Tial1, Epo, C16ORF52, Bscl2, Rpn1, Grb10, Hsd3b7, Cadm1, Nol3, Itgb6, Fxyd6, Hcrt, Spink5, Slc29a3, Thsd1,
Hap1, Ankrd1, Gal, Adhfe1, Mboat7, Neu2, Adamts1, Oprm1, Gpr101, Tlr9, P3h3, Siglecl1, Cacna2d1, Nova1, Nr5a1, Cct5, Lgals8, CYP2J2, Grin3a, Rfc5, Disp3, Pusl1, Cox19, Cdh4, Smtnl2,
Slc8a3, Ring1, Tll2, Podxl2, Pea15a, Samsn1, C14ORF166, Slc16a3, Spink8, Gnai2, Cdc7, Poldip3, Zcchc18, Zbtb5, Il10rb, Spopl, Cish, C9ORF152, Qpctl, Mef2a, Aatf, Deptor, Gabrq, Usp11, Six3,
Pdxk

Down-regulated or lower (300):
Tbc1d22a Hoxd12 Pnpt1 Rxfp4 Irf4 Irak4 Klhdc7a C5ORF22 Harbi1 Faf1 Cdkn3 C7ORF55 Psenen Ttc16 Mybphl Gpr39 Hoxa6 Tgif1 Ccne1 KIAA0586 Ahdc1 Or5i1 Lrp4 Rad52 Dtl
Carns1 Mesp1 Zfp367 Hoxa9 Itgb4 Skp2 Hmgcl Tns4 Pofut1 Lgi2 Slc37a4 Wrn Nkpd1 Amtn Zdhhc3 Ppp1r14d Cep57 Trmt61a Slc30a8 Satl1 C8b Sec14l3 Gnrhr Pex26 Necap2
Rasef Tmed5 Hsd17b1 Elp4 C1qtnf5 Gjb1 Art3 Ncf1 OR11A1 Pop7 Mknk2 Unc50 Rbpj Lats1 Dio3 Man2a1 Gpr157 Ikzf5 Gk Pxmp4 Tmtc2 Mageb18 Map3k13 Cplx3 Sdhaf4
Dbf4 Krt71 Ipp Dph1 Diaph1 Sun2 Exoc2 DAZ2 Tbxa2r Adam18 Rnf181 Ckmt2 Or51a7 Pno1 Dusp12 Cela2a Armc3 Prrg1 Eny2 Garin5b Cabp2 Zfp212 Rab23 Dna2 Gata6
Flvcr1 Vma12 Tafa4 Lrrc39 Ifngr2 Pabpc1l Sucnr1 Zbtb25 Pcdhga6 Banf2 Ltb Stag1 Gpr150 B4galnt3 Zar1 Mc1r Tktl2 Fcmr Manea Slc26a4 Kif9 Pkib Abca6 Ube2g1 Alg1
Nudt22 Tiprl Tgfbr2 Erich6b C8a Sgms2 Ankrd12 Pars2 ZNF688 Oaz3 Gramd2a Efl1 Egln3 Stab2 Lrch4 C11ORF88 Plek Mrgprx1 Brsk2 Kctd18 Cby2 Dtx4 Slc12a8 Lrguk Lrig2
Zfp341 Pbk Mfsd8 Rpia Rft1 Tpx2 Cfap251 Ttc9 Ofd1 Capn1 ZNF174 Polr1f Fgd4 LOC101928761 Xpot Grxcr1 Mrpl55 Unc119b Tmem167 Mcm5 Tab3 Cpa2 Tmem170 Hapln1 Dpp7
Dppa2 Polr1b Dnm2 Smad3 Mamdc2 Poll Cldn14 Cfap70 Usp44 Evx2 Pacsin3 Scn3a Ift20 Asgr1 Scamp2 Otc Kctd5 Hspb1 Rras Tmem232 Lrrtm3 Ttll6 Cd7 CST9L Gabpb2
Hoxd1 Pus7l Fbxl14 Herpud2 Or2c1 C19ORF18 Cdkl4 Apoa2 Pcdhb16 Fcamr Mbd1 Cercam Cpb1 Alg10 Csf3 Prrg2 P2rx4 Yipf7 Rpf1 Or51i1 Klhl6 Smad6 Orc1 Rdm1 Dnai1
Xylb Trdmt1 Vti1a Phlda2 Adra1d Ubac1 Slc36a3 Jakmip2 Abhd6 Nif3l1 Or6k2 Nek6 TCTE3 Acot1 Lrrc52 Plscr5 Cdcp1 C8ORF59 Kcnk6 Gpr152 Abcd2 Ptcd3 Inpp5d S100a14 Actr6
Nup62 Gbp6 C19ORF67 Pik3c2a Ptpre Aadacl4 Osm Ccdc93 Uba1 Krt82 Abo Heatr3 Cfl2 Mmp8 Adgrf4 Fgfbp3 Eif5b Epha2 Sh3pxd2a Ccdc157 Wdr62 Lpin3 Spata1 LOC100505767 Tmem239
Pabir2 Il31ra Fbxw9 Osr1 St3gal6 Prr11 Prkd2 Il13 Umodl1 Kdm2b CYHR1 Arhgef19 Mre11a Myo5b Elk4 Zfp592 Ube3b Lrrc56 Ddx28 Hyal2 Map1lc3a Tbp Cops9 Tmem238 Robo4
